Organism: Sus scrofa
Source: Gene Ontology annotations
Aspect: molecular function
Evidence codes: IBA biological aspect of ancestor; IEA electronic annotation; ISS sequence or structural similarity

Genes annotated directly (6):
- EIF2B2 (eukaryotic translation initiation factor 2B subunit beta): contributes to, IBA; IEA
- HPS1 (HPS1 biogenesis of lysosomal organelles complex 3 subunit 1): contributes to, IBA; IEA
- ARHGEF2: enables, IEA; IBA; ISS
- EIF2B5 (eukaryotic translation initiation factor 2B subunit epsilon): contributes to, IEA | enables, IEA; IBA
- LAMTOR2 (late endosomal/lysosomal adaptor, MAPK and MTOR activator 2): contributes to, IEA | enables, IEA
- LAMTOR5 (late endosomal/lysosomal adaptor, MAPK and MTOR activator 5): contributes to, ISS; IEA

Genes annotated directly: enables, IEA; IBA (87):
- ARFGEF1
- ARFGEF2
- ARFGEF3 (ARFGEF family member 3)
- ARHGEF11
- ARHGEF12
- ARHGEF15
- ARHGEF16
- ARHGEF17
- ARHGEF18
- ARHGEF19
- ARHGEF25
- ARHGEF26
- ARHGEF37
- ARHGEF38
- ARHGEF4
- ARHGEF5
- ARHGEF6
- ARHGEF9
- CYTH3 (cytohesin 3)
- CYTH4 (cytohesin 4)
- DENND5B (DENN domain containing 5B)
- DENND6A (DENN domain containing 6A)
- DENND6B (DENN domain containing 6B)
- DNMBP (dynamin binding protein)
- DOCK1 (dedicator of cytokinesis 1)
- DOCK10 (dedicator of cytokinesis 10)
- DOCK11 (dedicator of cytokinesis 11)
- DOCK3 (dedicator of cytokinesis 3)
- DOCK5 (dedicator of cytokinesis 5)
- DOCK7 (dedicator of cytokinesis 7)
- DOCK8 (dedicator of cytokinesis 8)
- DOCK9 (dedicator of cytokinesis 9)
- ECT2 (epithelial cell transforming 2)
- FARP1 (FERM, ARH/RhoGEF and pleckstrin domain protein 1)
- FARP2 (FERM, ARH/RhoGEF and pleckstrin domain protein 2)
- FBXO8 (F-box protein 8)
- FGD1 (FYVE, RhoGEF and PH domain containing 1)
- FGD2 (FYVE, RhoGEF and PH domain containing 2)
- FGD3 (FYVE, RhoGEF and PH domain containing 3)
- FGD4 (FYVE, RhoGEF and PH domain containing 4)
- FGD5 (FYVE, RhoGEF and PH domain containing 5)
- FGD6 (FYVE, RhoGEF and PH domain containing 6)
- GAPVD1 (GTPase activating protein and VPS9 domains 1)
- IQSEC1 (IQ motif and Sec7 domain ArfGEF 1)
- IQSEC2 (IQ motif and Sec7 domain ArfGEF 2)
- IQSEC3 (IQ motif and Sec7 domain ArfGEF 3)
- MCF2L (MCF.2 cell line derived transforming sequence like)
- MCF2L2 (MCF.2 cell line derived transforming sequence-like 2)
- NGEF
- ODAD3 (outer dynein arm docking complex subunit 3)
- PLEKHG1 (pleckstrin homology and RhoGEF domain containing G1)
- PLEKHG2 (pleckstrin homology and RhoGEF domain containing G2)
- PLEKHG3 (pleckstrin homology and RhoGEF domain containing G3)
- PREX1
- PREX2
- PSD (pleckstrin and Sec7 domain containing)
- PSD2 (pleckstrin and Sec7 domain containing 2)
- PSD3 (pleckstrin and Sec7 domain containing 3)
- RAB3IL1 (RAB3A interacting protein like 1)
- RAB3IP (RAB3A interacting protein)
- RABGEF1
- RABIF (RAB interacting factor)
- RALGDS (ral guanine nucleotide dissociation stimulator)
- RALGPS1 (Ral GEF with PH domain and SH3 binding motif 1)
- RALGPS2 (Ral GEF with PH domain and SH3 binding motif 2)
- RAPGEF1
- RAPGEF3
- RAPGEF5
- RAPGEF6
- RAPGEFL1
- RASGEF1A (RasGEF domain family member 1A)
- RASGEF1C (RasGEF domain family member 1C)
- RASGRF1 (Ras protein specific guanine nucleotide releasing factor 1)
- RASGRF2 (Ras protein specific guanine nucleotide releasing factor 2)
- RASGRP1 (RAS guanyl releasing protein 1)
- RASGRP3 (RAS guanyl releasing protein 3)
- RASGRP4 (RAS guanyl releasing protein 4)
- RIN3 (Ras and Rab interactor 3)
- RINL (Ras and Rab interactor like)
- SOS2
- SPATA13 (spermatogenesis associated 13)
- TIAM1 (TIAM Rac1 associated GEF 1)
- TIAM2 (TIAM Rac1 associated GEF 2)
- TRIO
- VAV1
- VAV2
- VPS9D1 (VPS9 domain containing 1)

Genes annotated directly: contributes to, IBA (11):
A0A8W4FH38 CCZ1 EIF2B1 LAMTOR1 LAMTOR4 MON1B TRAPPC10 TRAPPC3 TRAPPC3L TRAPPC4 TRAPPC9

Genes annotated directly: enables, IBA (8):
ALS2CL RANBP10 SEC61B DENND10 RPGR MON2 DEPTOR EEF1B2

Genes annotated directly: enables, IEA (64):
THG1L, KNDC1, RAPGEF2, ITSN2, RASGRP2, DOCK6, ARHGEF7, ARHGEF3, RAPGEF4, DIS3, ECT2L, RAP1GDS1, DOCK2, DENND2D, ARHGEF28, DENND2B, CCDC88A, PREB, PLCE1, SH2D3A, DENND2C, ITSN1, RGL2, DENND2A, DENND1A,
A0A5G2Q9Z5, ARHGEF10, NET1, ABR, PLEKHG6, A0A8W4FB40, BCR, PLEKHG5, PLEKHG4, CYTH1, RAB3GAP1, ARHGEF10L, BCAR3, GBF1, F1SCI4, DENND1C, RIN2, SH2D3C, MCF2, ARHGEF39, SOS1, SLC38A9, RASGEF1B, CYTH2, A0A286ZNZ8,
OBSCN, CCDC88C, RGL1, ARHGEF33, DOCK4, A0A5G2QWK5, PCP2, LOC100736566, ARHGEF40, EGF, ARHGEF1, DENND5A, DENND1B, ALS2

Genes annotated directly: enables, IBA; IEA (14):
- DENND4A (DENN domain containing 4A)
- RIC8B
- RIC8A
- EIF2B3 (eukaryotic translation initiation factor 2B subunit gamma)
- RCC1 (regulator of chromosome condensation 1)
- ANKRD27 (ankyrin repeat domain 27)
- DENND4B (DENN domain containing 4B)
- SH3BP5 (SH3 domain binding protein 5)
- SH3BP5L (SH3 binding domain protein 5 like)
- DENND4C (DENN domain containing 4C)
- DENND3 (DENN domain containing 3)
- RCC1L (RCC1 like)
- SBF2 (SET binding factor 2)
- RANGRF (RAN guanine nucleotide release factor)

Genes annotated directly: contributes to, IBA | enables, IEA (4):
C9orf72, MON1A, RGP1, RIC1

Genes annotated directly: contributes to, IEA (5):
- EPS8L1 (EPS8 signaling adaptor L1)
- EPS8L2 (EPS8 signaling adaptor L2)
- LAMTOR3 (late endosomal/lysosomal adaptor, MAPK and MTOR activator 3)
- RAB3GAP2 (RAB3 GTPase activating non-catalytic protein subunit 2)
- SMCR8 (SMCR8-C9orf72 complex subunit)

GO term: guanyl-nucleotide exchange factor activity
Stimulates the exchange of GDP to GTP on a signaling GTPase, changing its conformation to its active form. Guanine nucleotide exchange factors (GEFs) act by stimulating the release of guanosine diphosphate (GDP) to allow binding of guanosine triphosphate (GTP), which is more abundant in the cell under normal cellular physiological conditions.
Identifier: GO:0005085
Synonyms: GDP-dissociation stimulator activity; GDS; GEF; guanyl-nucleotide release factor activity; guanyl-nucleotide releasing factor; Rho guanine nucleotide exchange factor
Parent terms: is a GTPase regulator activity
